GO term: pyrimidine ribonucleotide biosynthetic process
Species: Candida albicans SC5314
Database: Gene Ontology annotations
Description: The chemical reactions and pathways resulting in the formation of a pyrimidine ribonucleotide, a compound consisting of nucleoside (a pyrimidine base linked to a ribose sugar) esterified with a phosphate group at either the 3' or 5'-hydroxyl group of the sugar.
Identifier: GO:0009220
Synonyms: pyrimidine ribonucleotide anabolism; pyrimidine ribonucleotide biosynthesis; pyrimidine ribonucleotide formation; pyrimidine ribonucleotide synthesis
Parent terms: is a pyrimidine nucleotide biosynthetic process; is a pyrimidine ribonucleotide metabolic process; is a ribonucleotide biosynthetic process
Child terms with annotated genes: UMP biosynthetic process (2); UDP biosynthetic process (1); UTP biosynthetic process (1); CTP biosynthetic process (2); CDP biosynthetic process (1)
Aspect: biological process
Evidence codes: IBA biological aspect of ancestor

Genes annotated directly (1):
- URA1 (dihydroorotate dehydrogenase): involved in, IBA

Further genes annotated to more specific terms (4):
URA3 URA6 URA7 YNK1
